# nuclear import (GO:0051170)

Organism: Caenorhabditis elegans
Source: WormEnrichr library GO Biological Process AutoRIF
Set type: genes linked to the term through PubMed papers that mention both

Genes (117):
- age-1 (Phosphatidylinositol 3-kinase age-1)
- air-2 (Aurora/IPL1-related protein kinase 2)
- anc-1 (Calponin-homology (CH) domain-containing protein;KASH domain-containing protein;Nuclear anchorage protein 1)
- asm-3 (Putative sphingomyelin phosphodiesterase asm-3;Sphingomyelin phosphodiesterase)
- atf-4 (Transcription factor atf-4 homolog)
- atfs-1 (Stress activated transcription factor atfs-1)
- baf-1 (Barrier-to-autointegration factor 1)
- bris-1 (SEC7 domain-containing protein)
- C30H6.8 (protein-disulfide reductase)
- cah-1 (Alpha-carbonic anhydrase domain-containing protein;Putative carbonic anhydrase-like protein 1)
- cah-6 (Carbonic anhydrase)
- cdc-6 (Cell division control protein)
- cdt-1 (CDT1 Geminin-binding domain-containing protein)
- ceh-20 (Homeobox protein ceh-20)
- cgh-1 (ATP-dependent RNA helicase cgh-1)
- chn-1 (E3 ubiquitin-protein ligase CHIP)
- cki-1 (Cyclin-dependent kinase inhibitor 1)
- cmk-1 (Calcium/calmodulin-dependent protein kinase type 1)
- ctl-1 (Catalase-2)
- cul-4 (Cullin-4)
- daf-11 (Receptor-type guanylate cyclase daf-11;guanylate cyclase)
- daf-16 (Forkhead box protein O)
- daf-18 (Phosphatidylinositol 3,4,5-trisphosphate 3-phosphatase and dual-specificity protein phosphatase daf-18)
- daf-2 (Insulin-like receptor subunit beta;Protein kinase domain-containing protein;receptor protein-tyrosine kinase)
- dao-4 (Protein dao-4)
- dod-19 (Downstream Of DAF-16 (regulated by DAF-16);GH131_N domain-containing protein;IgGFc_binding domain-containing protein)
- dod-3 (Downstream Of DAF-16 (regulated by DAF-16))
- drh-3 (Helicase ATP-binding domain-containing protein)
- eak-7 (MTOR-associated protein MEAK7)
- egl-4 (cGMP-dependent protein kinase;cGMP-dependent protein kinase egl-4)
- ego-1 (RNA-directed RNA polymerase)
- emr-1 (Emerin homolog 1)
- F48E8.3 (fumarate reductase (NADH))
- fkb-4 (peptidylprolyl isomerase)
- ftt-2 (14-3-3 domain-containing protein;14-3-3-like protein 2)
- fum-1 (putative fumarate hydratase, mitochondrial)
- gsk-3 (Glycogen synthase kinase-3)
- him-10 (Kinetochore protein Nuf2 homolog)
- him-8 (C2H2-type domain-containing protein)
- his-24 (Histone 24)
- hrde-1 (Argonaute protein hrde-1)
- hsd-1 (3beta-hydroxysteroid dehydrogenase/Delta(5)-Delta(4) isomerase 1)
- hsf-1 (Heat shock transcription factor hsf-1)
- hsp-1 (Heat shock protein hsp-1)
- hsp-16.1 (Heat shock protein Hsp-16.1/Hsp-16.11)
- hsp-16.2 (Heat shock protein hsp-16.2;SHSP domain-containing protein)
- hsp-70 (Heat shock protein 70)
- hsp-90 (Heat shock protein 90)
- icl-1 (Malate synthase)
- ins-1 (Insulin-like peptide INSL5)
- ins-9 (INSulin related)
- kin-19 (Casein kinase I isoform alpha)
- klc-2 (Kinesin light chain)
- lbp-5 (Fatty acid-binding protein homolog 5)
- lbp-8 (Fatty acid-binding protein homolog 8)
- lem-2 (LEM protein 2)
- lig-4 (DNA ligase IV)
- lin-45 (Raf homolog serine/threonine-protein kinase)
- lipl-4 (Lipase lipl-4)
- lis-1 (Lissencephaly-1 homolog)
- lit-1 (Serine/threonine kinase NLK)
- lmn-1 (Lamin-1)
- mab-3 (Protein male abnormal 3)
- mdf-1 (uncharacterized protein)
- mdh-1 (Malate dehydrogenase, cytoplasmic)
- mel-28 (Protein mel-28)
- mes-2 (Histone-lysine N-methyltransferase mes-2)
- mes-3 (Polycomb protein mes-3)
- mes-4 (Histone-lysine N-methyltransferase mes-4)
- mes-6 (Polycomb protein mes-6)
- mkk-4 (MAP kinase kinase mkk-4)
- mpk-1 (Mitogen-activated protein kinase mpk-1)
- myrf-1 (Myelin regulatory factor homolog 1, N-terminal)
- myrf-2 (Myelin regulatory factor homolog 2, N-terminal)
- ncbp-1 (Nuclear cap-binding protein subunit 1)
- ncbp-2 (Nuclear cap-binding protein subunit 2)
- nekl-2 (Serine/threonine-protein kinase nekl-2)
- nhr-49 (NR LBD domain-containing protein;Nuclear hormone receptor family member nhr-49)
- nhr-80 (Nuclear hormone receptor family member nhr-80)
- nob-1 (Homeobox protein nob-1)
- npp-15 (Nuclear pore complex protein 15)
- nrde-3 (Nuclear RNAi defective-3 protein)
- ocr-2 (Ion transport domain-containing protein)
- odr-1 (guanylate cyclase)
- odr-3 (Guanine nucleotide-binding protein alpha-17 subunit)
- oga-1 (protein O-GlcNAcase)
- ogt-1 (UDP-N-acetylglucosamine--peptide N-acetylglucosaminyltransferase;protein O-GlcNAc transferase)
- ooc-5 (Torsin-like protein)
- oxi-1 (Ubiquitin-protein ligase E3B)
- pdhk-2 (putative)
- pmk-1 (Mitogen-activated protein kinase pmk-1)
- pop-1 (Protein pop-1)
- prx-5 (TPR_REGION domain-containing protein)
- psa-3 (Transcriptional coregulator psa-3)
- rde-4 (DRBM domain-containing protein)
- sdha-2 (Succinate dehydrogenase)
- sir-2.1 (NAD-dependent protein deacetylase sir-2.1)
- skn-1 (BZIP domain-containing protein;Protein skinhead-1)
- sod-3 (Superoxide dismutase)
- sta-1 (Signal transducer and activator of transcription 1)
- stip-1 (Septin and tuftelin-interacting protein 1 homolog;Tuftelin interacting protein N-terminal domain-containing protein)
- sun-1 (Sun domain-containing protein 1)
- tank-1 (Poly)
- tiar-2 (RRM domain-containing protein)
- tph-1 (Biopterin-dependent aromatic amino acid hydroxylase family profile domain-containing protein)
- trx-3 (protein-disulfide reductase)
- ubc-18 (Ubiquitin-conjugating enzyme E2 ubc-18)
- ubc-20 (UBC core domain-containing protein)
- ubc-22 (UBiquitin Conjugating enzyme)
- unc-116 (Kinesin heavy chain)
- unc-83 (KASH domain-containing protein;Nuclear migration protein unc-83)
- unc-84 (Nuclear migration and anchoring protein unc-84)
- vab-19 (ANK_REP_REGION domain-containing protein)
- wrm-1 (Armadillo repeat-containing protein wrm-1)
- wts-1 (Serine/threonine-protein kinase WARTS homolog)
- yap-1 (Yes-associated protein homolog 1)
- zyg-12 (Zygote defective protein 12)
